GO term: heart process
Species: Danio rerio
Database: Gene Ontology annotations
Description: A circulatory system process carried out by the heart. The heart is a hollow, muscular organ, which, by contracting rhythmically, keeps up the circulation of the blood. The heart is a hollow, muscular organ, which, by contracting rhythmically, keeps up the circulation of the blood.
Identifier: GO:0003015
Parent terms: is a circulatory system process
Child terms with annotated genes: heart contraction (68)
Aspect: biological process
Evidence codes: IGI genetic interaction; IMP mutant phenotype

Genes annotated directly (2):
- kcnk1b (potassium two pore domain channel subfamily K member 1b): acts upstream of or within, IGI with ZFIN:ZDB-MRPHLNO-161107-1, ZFIN:ZDB-MRPHLNO-161107-2 PMID:27103460; IMP PMID:27103460
- rbfox1l (RNA binding fox-1 homolog 1, like): acts upstream of or within, IMP PMID:26619120

Further genes annotated to more specific terms (68):
gper1, myzap, krit1, spen, tcap, kcnk3b, hand2, scfd1, bag3, crip2, tnni2a.4, washc5, nkx2-5, tnni1d, myot, bicd2b, kcnk3a, sra1, dspb, myh7l, mybpc3, myh7, plecb, tpma, ogdhb,
lims2, hcn4, gnb5a, icam3, ccm2, smyd2b, rbpms2a, desma, vcp, hbegfb, tnni2b.1, alpk2, mios, hs3st1l1, popdc1, rangrf, strip1, myh11a, si:ch211-266g18.10, apex1, dsc2l, slc2a12, lims1, sgcg, cmlc1,
dnd1, csrp3, kcne4, ccm2l, tango2, pleca, septin15, taf1a, cbfb, cryabb, mgat1b, ankhd1, gja1b, ogdha, smyd2a, sgcd, dspa, lrrc39
